Compound: THERAPEUTIC ANDROSTANOLONE
Species: Homo sapiens
Database: DGIdb

Targets (19):
- AGTR1 (angiotensin II receptor type 1): NCI
- AQP9 (aquaporin 9): NCI
- BAX (BCL2 associated X, apoptosis regulator): NCI
- BGLAP (bone gamma-carboxyglutamate protein): NCI
- CAST (calpastatin): NCI
- CCN2 (cellular communication network factor 2): NCI
- CDK2 (cyclin dependent kinase 2): NCI
- DKK1 (dickkopf Wnt signaling pathway inhibitor 1): NCI
- ELAVL1 (ELAV like RNA binding protein 1): NCI
- IGFBP5 (insulin like growth factor binding protein 5): NCI
- MAPK3 (mitogen-activated protein kinase 3): NCI
- ME3 (malic enzyme 3): NCI
- MYOD1 (myogenic differentiation 1): NCI
- NOS1 (nitric oxide synthase 1): NCI
- NTRK1 (neurotrophic receptor tyrosine kinase 1): NCI
- PEBP1 (phosphatidylethanolamine binding protein 1): NCI
- PRLR (prolactin receptor): NCI
- VDR (vitamin D receptor): NCI
- VIP (vasoactive intestinal peptide): NCI
